Organism: Homo sapiens
Source: Harmonizome dataset DISEASES Text-mining Gene-Disease Association Evidence Scores
Set type: disease
Association: gene-disease associations from automated text-mining of biomedical literature
Measurement: association by text-mining

Genes (104):
- HRH1 (histamine receptor H1)
- RNASE3 (ribonuclease A family member 3)
- CCL11 (C-C motif chemokine ligand 11)
- PTGER3 (prostaglandin E receptor 3)
- SOCS5 (suppressor of cytokine signaling 5)
- CMA1 (chymase 1)
- CHIA (chitinase acidic)
- IL4 (interleukin 4)
- IGHE (immunoglobulin heavy constant epsilon)
- GPR32 (G protein-coupled receptor 32)
- PTGDS (prostaglandin D2 synthase)
- ICAM1 (intercellular adhesion molecule 1)
- CD4 (CD4 molecule)
- TSLP (thymic stromal lymphopoietin)
- TSPO (translocator protein)
- TNFSF4 (TNF superfamily member 4)
- EPX (eosinophil peroxidase)
- SLPI (secretory leukocyte peptidase inhibitor)
- TLR3 (toll like receptor 3)
- CCR3 (C-C motif chemokine receptor 3)
- ALB (albumin)
- CRLF2 (cytokine receptor like factor 2)
- RNASE2 (ribonuclease A family member 2)
- NFKBIZ (NFKB inhibitor zeta)
- PTGDR2 (prostaglandin D2 receptor 2)
- RP2 (RP2 activator of ARL3 GTPase)
- IL33 (interleukin 33)
- GPR135 (G protein-coupled receptor 135)
- VCAM1 (vascular cell adhesion molecule 1)
- SEMA7A (semaphorin 7A (JohnMiltonHagen blood group))
- TAC1 (tachykinin precursor 1)
- PLA2G10 (phospholipase A2 group X)
- AFF1 (ALF transcription elongation factor 1)
- SOCS3 (suppressor of cytokine signaling 3)
- NR3C1 (nuclear receptor subfamily 3 group C member 1)
- CISH (cytokine inducible SH2 containing protein)
- TGM1 (transglutaminase 1)
- RENBP (renin binding protein)
- IL13 (interleukin 13)
- MS4A2 (membrane spanning 4-domains A2)
- CXCL11 (C-X-C motif chemokine ligand 11)
- CASP5 (caspase 5)
- STAT6 (signal transducer and activator of transcription 6)
- NBPF8 (NBPF member 8)
- F2RL1 (F2R like trypsin receptor 1)
- TLR5 (toll like receptor 5)
- CD40 (CD40 molecule)
- SLC5A8 (solute carrier family 5 member 8)
- CCL5 (C-C motif chemokine ligand 5)
- PLA2G2A (phospholipase A2 group IIA)
- POLK (DNA polymerase kappa)
- CCL25 (C-C motif chemokine ligand 25)
- MYD88 (MYD88 innate immune signal transduction adaptor)
- FOXP3 (forkhead box P3)
- ANXA1 (annexin A1)
- CD1D (CD1d molecule)
- IL33R (interleukin 33 receptor)
- TNF (tumor necrosis factor)
- RNGTT (RNA guanylyltransferase and 5'-phosphatase)
- RELA (RELA proto-oncogene, NF-kB subunit)
- NGF (nerve growth factor)
- CCL17 (C-C motif chemokine ligand 17)
- GADD45B (growth arrest and DNA damage inducible beta)
- DLL4 (delta like canonical Notch ligand 4)
- CD79A (CD79a molecule)
- SERPINB1 (serpin family B member 1)
- MCF2 (MCF.2 cell line derived transforming sequence)
- PTGER4 (prostaglandin E receptor 4)
- SACS (sacsin molecular chaperone)
- FLG (filaggrin)
- CCR4 (C-C motif chemokine receptor 4)
- IL1B (interleukin 1 beta)
- CCR7 (C-C motif chemokine receptor 7)
- TLR2 (toll like receptor 2)
- ICAM2 (intercellular adhesion molecule 2)
- FLNA (filamin A)
- CXCL10 (C-X-C motif chemokine ligand 10)
- CYSLTR2 (cysteinyl leukotriene receptor 2)
- ITGA4 (integrin subunit alpha 4)
- JAG2 (jagged canonical Notch ligand 2)
- MIXL1 (Mix paired-like homeobox)
- PTGDR (prostaglandin D2 receptor)
- TNFSF9 (TNF superfamily member 9)
- WARS1 (tryptophanyl-tRNA synthetase 1)
- HLA-C (major histocompatibility complex, class I, C)
- CD70 (CD70 molecule)
- TBXA2R (thromboxane A2 receptor)
- PTAFR (platelet activating factor receptor)
- CRB1 (crumbs cell polarity complex component 1)
- ITGAM (integrin subunit alpha M)
- CSF2 (colony stimulating factor 2)
- CCR2 (C-C motif chemokine receptor 2)
- BAG1 (BAG cochaperone 1)
- SRCIN1 (SRC kinase signaling inhibitor 1)
- GAN (gigaxonin)
- FCER2 (Fc epsilon receptor II)
- PRSS21 (serine protease 21)
- NBPF10 (NBPF member 10)
- IL5 (interleukin 5)
- CCL19 (C-C motif chemokine ligand 19)
- IL10 (interleukin 10)
- CXCL8 (C-X-C motif chemokine ligand 8)
- IL6 (interleukin 6)
- LYVE1 (lymphatic vessel endothelial hyaluronan receptor 1)

Gene set: allergic conjunctivitis
A chronic conjunctivitis that is an inflammation of the conjunctiva involing red, itchy, and watery eyes a resulting from an exposure to an allergen or an irritant. (Human Disease Ontology, DOID_11204)
